PMC7106758-12885 2020 6773 MOESM1 ESM.xlsx-suppl Table 4-Supplementary Table 4 All Differentially Regulated Genes In HS ML Cells According To The Cell Microarray MAP3K14
Homo sapiens, Enrichr library Rummagene kinases

Study: PMC7106758
Set type: gene sets mined from supplementary tables of open-access papers
Resource: https://rummagene.com/

Genes (387):
ULBP2, USP46, GJB5, MMP1, S1PR5, TRAK1, RGS20, KAZALD1, MPP1, SPOCK1, GNG11, IFI27L1, FAM43A, WDR76, FAM209B, TUBA4A, KRTAP3-1, ALDH6A1, CTSC, EVPL, EEPD1, PDK2, ITGA1, IFIT1B, DDX4,
ZMIZ2, WDR62, TDRKH, MESP1, SCARA3, SPTBN5, KRT13, ACP3, CDCA8, SRPX, HTR1D, BIK, NGEF, ABAT, SACK1D, CREG2, GABBR2, CYLD, HPSE, CCNB2, TBX2, CSF2, ANXA2R, H3C14, CLXN,
NR2F1, CGREF1, UPK3A, CDH3, WNT4, CENPA, IFIT1, F3, NRM, INHBA, CALCOCO1, DRAM1, CCL20, CHRNA7, AGBL2, PKIA, XKRX, CENPV, FRAT1, COL9A2, LZTFL1, TUBB6, H1-5, ARL4D, FXYD4,
EREG, CARD14, BEAN1, CXCL17, IKZF3, MCF2L, CSTA, MALL, CCDC134, ZFYVE9, ADHFE1, SLAMF7, SRGAP3, ICAM2, PIF1, CDC20, GJA5, RASSF5, CTSF, TLR7, PDCD4, RHOBTB3, TYMS, LHFPL6, LPXN,
GDPD3, H1-3, CLIC6, ALDH3A1, DEFB1, CCNB1, GPR160, MNS1, LOXL1, HMGA2, ORC1, PLCG2, AHNAK, SLC29A1, OPTN, CXCL10, DMBX1, AKR1B15, MYO5B, SKA1, FAM117A, FAM209A, PCOLCE2, CNGA1, PDK4,
GPR19, PLIN5, CFAP45, HOXA7, FOXO4, PLCXD3, SERPINE2, KRTAP3-3, ZNF488, AKR1B10, COTL1, DEPDC1, UCP2, LAMP3, LRRC75A, DPYSL2, SEPTIN8, KIZ, FAM216A, KCNAB2, PHACTR2, APOL6, SULT1C2, DRC1, HELZ2,
IL1RAP, UBQLNL, CACNA1D, COL9A3, HOXA2, SNCA, CENPL, SGO1, BIRC3, PTPRE, METRNL, PLAC8, FMO5, PLEKHH1, DLX1, ABCG1, SAA2, PTTG1, CCSER1, KIF21B, SLC37A2, ARHGAP30, ID1, CHRFAM7A, SULT2B1,
PIK3C2B, TRDMT1, PTTG2, LGALS1, RASIP1, CHN2, PLIN1, IL7R, S100A2, MERTK, PPARA, ATOSA, SOX7, SPC24, RELB, ANXA5, ABHD2, CAV1, TXK, HLA-DMA, SLC9A2, MARCHF3, GAL, DDIT4, ADAM19,
VSIG1, RARRES1, LPAR1, KIF13B, CACNG6, SH3BGRL2, ENTREP2, SYTL2, PLEKHB1, AKAP12, SLC26A2, LARP6, ST6GALNAC1, SOWAHA, ROR1, ADCY1, UPK2, PTTG3P, SAMD12, ENTPD7, GKN2, IFI27L2, NRP1, SMPD3, TRIP13,
CDC45, PARD6B, S100A3, TNNC1, ANXA3, MGAT4A, SERPINB5, HOXA3, CIT, BCAS3, NEK6, MAGI1, BNC2, CAV2, PROCR, KCNK13, HJURP, IL1B, NT5E, BCAS1, ZC3H12A, EVA1C, TFF1, PBK, MAMDC2,
EPS8L1, TSPAN4, CTSK, GAD1, ADA, AURKA, KLHL24, WNT7A, H3C13, CDCA7, SHC2, NCAPG, COQ8A, RNF157, CAV3, ARHGAP20, CTSO, SIPA1L2, POU2AF2, PNRC1, LETM2, NRCAM, LCN2, OSR1, ATOH8,
LAMA4, SKP2, CHD6, EGR4, LMO3, MCM10, MT-ND2, CD109, NRG1, LONRF3, DKK1, BLVRA, SLC7A11, RCAN2, CREBRF, CATSPER1, TRIM8, MLLT11, CALB2, FZD3, EPB41L5, TFF2, IGFBP6, CENPM, KIF23,
KIF5C, KIRREL1, SQOR, FAM221A, MYO6, CYP26A1, CHEK1, PRICKLE1, FAM149A, CLIP2, H3C15, PARVB, RNF44, ULBP1, NOG, PSRC1, RAB11FIP1, SLC1A7, FGFBP1, RIIAD1, ANXA8L1, CFAP77, RALBP1, IFIT2, MAFF,
TOX3, ACSS1, PYGL, JAKMIP2, GATA3, NEDD4L, ABCA3, RNF207, VSX1, TRIM6, ENGASE, CNTLN, MYADM, ULBP3, PRR5L, BCL2L11, KIFC1, PAPSS2, CD44, GRK5, P2RY2, CCDC88A, IFI27, BIRC5, TTC39A,
MT-ND3, BDH1, IFRD1, SAA1, COL18A1, PHF19, ABCA13, ACOT4, CCDC74A, ACOX3, EVA1A, CCDC74B, TICRR, AXL, UBALD2, CCNA2, PRIM1, ERP27, NDRG1, SELL, PHLDB3, MAP2, FBXO5, INAVA, CYP4F22,
ANXA8, PDE4B, CHGB, OSTN, TMEM229B, MAPT, MB21D2, AREG, IRAG2, GCNT2, TOP2B, G0S2
